Organism: Mus musculus
Source: Gene Ontology annotations
Aspect: cellular component
Evidence codes: IEA electronic annotation; ISO sequence orthology

Genes annotated directly: part of, IEA; ISO (7):
Usp1 Wdr48 Trim27 Usp46 Fap Erap1 Usp12

Genes annotated directly: part of, ISO (6):
Dmwd, Tpsab1, Tpsb2, Usp7, Wdr20, Wdr20rt

Further genes annotated to more specific terms (140):
- Adrm1 (adhesion regulating molecule 1 26S proteasome ubiquitin receptor)
- Adrm1b (adhesion regulating molecule 1B)
- Afg3l1 (AFG3-like AAA ATPase 1)
- Afg3l2 (AFG3-like AAA ATPase 2)
- Arxes1 (adipocyte-related X-chromosome expressed sequence 1)
- Arxes2 (adipocyte-related X-chromosome expressed sequence 2)
- Atxn7 (ataxin 7)
- Atxn7l3 (ataxin 7-like 3)
- C3 (complement component 3)
- Capn1 (calpain 1)
- Capn2 (calpain 2)
- Capns1 (calpain, small subunit 1)
- Capns2 (calpain, small subunit 2)
- Casp1 (caspase 1)
- Casp2 (caspase 2)
- Casp3 (caspase 3)
- Casp6 (caspase 6)
- Casp7 (caspase 7)
- Casp8 (caspase 8)
- Casp9 (caspase 9)
- Cfh (complement component factor h)
- Cfhr4 (complement factor H-related 4)
- Cfi (complement component factor i)
- Cflar (CASP8 and FADD-like apoptosis regulator)
- Cradd (CASP2 and RIPK1 domain containing adaptor with death domain)
- Dnajb2 (DnaJ heat shock protein family (Hsp40) member B2)
- Elp2 (elongator acetyltransferase complex subunit 2)
- Eny2 (ENY2 transcription and export complex 2 subunit)
- Espl1 (extra spindle pole bodies 1, separase)
- F10 (coagulation factor X)
- F11 (coagulation factor XI)
- F2 (coagulation factor II)
- F3 (coagulation factor III, tissue factor)
- F7 (coagulation factor VII)
- Fadd (Fas associated via death domain)
- Fcna (ficolin A)
- Fcnb (ficolin B)
- Gm61616
- Gm61617
- Gpaa1 (GPI anchor attachment protein 1)
- Hspb1 (heat shock protein family B (small) member 1)
- Htra2
- Ide (insulin degrading enzyme)
- Immp1l (IMP1 inner mitochondrial membrane peptidase-like (S. cerevisiae))
- Immp2l (IMP2 inner mitochondrial membrane peptidase-like (S. cerevisiae))
- Kat2a (K(lysine) acetyltransferase 2A)
- Kat2b (K(lysine) acetyltransferase 2B)
- Masp1 (MBL associated serine protease 1)
- Masp2 (MBL associated serine protease 2)
- Mbl2 (mannose-binding lectin (protein C) 2)
- Pidd1 (p53 induced death domain protein 1)
- Pigk (phosphatidylinositol glycan anchor biosynthesis, class K)
- Pigs (phosphatidylinositol glycan anchor biosynthesis, class S)
- Pigt (phosphatidylinositol glycan anchor biosynthesis, class T)
- Pigu (phosphatidylinositol glycan anchor biosynthesis, class U)
- Plau (plasminogen activator, urokinase)
- Plaur (plasminogen activator, urokinase receptor)
- Pmpca
- Pmpcb
- Prickle1 (prickle planar cell polarity protein 1)
- Proc (protein C)
- Psma1 (proteasome subunit alpha 1)
- Psma2 (proteasome subunit alpha 2)
- Psma3 (proteasome subunit alpha 3)
- Psma4 (proteasome subunit alpha 4)
- Psma5 (proteasome subunit alpha 5)
- Psma6 (proteasome subunit alpha 6)
- Psma7 (proteasome subunit alpha 7)
- Psma8 (proteasome subunit alpha 8)
- Psmb1 (proteasome (prosome, macropain) subunit, beta type 1)
- Psmb10 (proteasome (prosome, macropain) subunit, beta type 10)
- Psmb11 (proteasome (prosome, macropain) subunit, beta type, 11)
- Psmb2 (proteasome (prosome, macropain) subunit, beta type 2)
- Psmb3 (proteasome (prosome, macropain) subunit, beta type 3)
- Psmb4 (proteasome (prosome, macropain) subunit, beta type 4)
- Psmb5 (proteasome (prosome, macropain) subunit, beta type 5)
- Psmb6 (proteasome (prosome, macropain) subunit, beta type 6)
- Psmb7 (proteasome (prosome, macropain) subunit, beta type 7)
- Psmb8
- Psmb9
- Psmc1 (protease (prosome, macropain) 26S subunit, ATPase 1)
- Psmc2 (proteasome (prosome, macropain) 26S subunit, ATPase 2)
- Psmc3 (proteasome (prosome, macropain) 26S subunit, ATPase 3)
- Psmc4 (proteasome (prosome, macropain) 26S subunit, ATPase, 4)
- Psmc5 (protease (prosome, macropain) 26S subunit, ATPase 5)
- Psmc6 (proteasome (prosome, macropain) 26S subunit, ATPase, 6)
- Psmd1 (proteasome (prosome, macropain) 26S subunit, non-ATPase, 1)
- Psmd10 (proteasome (prosome, macropain) 26S subunit, non-ATPase, 10)
- Psmd11 (proteasome (prosome, macropain) 26S subunit, non-ATPase, 11)
- Psmd12 (proteasome (prosome, macropain) 26S subunit, non-ATPase, 12)
- Psmd13 (proteasome (prosome, macropain) 26S subunit, non-ATPase, 13)
- Psmd14 (proteasome (prosome, macropain) 26S subunit, non-ATPase, 14)
- Psmd2 (proteasome (prosome, macropain) 26S subunit, non-ATPase, 2)
- Psmd3 (proteasome (prosome, macropain) 26S subunit, non-ATPase, 3)
- Psmd4 (proteasome (prosome, macropain) 26S subunit, non-ATPase, 4)
- Psmd5 (proteasome (prosome, macropain) 26S subunit, non-ATPase, 5)
- Psmd6 (proteasome (prosome, macropain) 26S subunit, non-ATPase, 6)
- Psmd7 (proteasome (prosome, macropain) 26S subunit, non-ATPase, 7)
- Psmd8 (proteasome (prosome, macropain) 26S subunit, non-ATPase, 8)
- Psmd9 (proteasome (prosome, macropain) 26S subunit, non-ATPase, 9)
- Psme1 (proteasome (prosome, macropain) activator subunit 1 (PA28 alpha))
- Psme2 (proteasome (prosome, macropain) activator subunit 2 (PA28 beta))
- Psme3 (proteaseome (prosome, macropain) activator subunit 3 (PA28 gamma, Ki))
- Psme4 (proteasome (prosome, macropain) activator subunit 4)
- Pttg1 (pituitary tumor-transforming gene 1)
- Sec11a
- Sec11c
- Sem1 (SEM1, 26S proteasome complex subunit)
- Sf3b3 (splicing factor 3b, subunit 3)
- Sf3b5 (splicing factor 3b, subunit 5)
- Sgf29 (SAGA complex associated factor 29)
- Slc10a2 (solute carrier family 10, member 2)
- Spcs1
- Spcs2
- Spcs3
- Spg7
- Supt20 (SPT20 SAGA complex component)
- Supt3 (SPT3, SAGA and STAGA complex component)
- Supt7l (SPT7-like, STAGA complex gamma subunit)
- Tada1 (transcriptional adaptor 1)
- Tada2a (transcriptional adaptor 2A)
- Tada2b (transcriptional adaptor 2B)
- Tada3 (transcriptional adaptor 3)
- Taf10 (TATA-box binding protein associated factor 10)
- Taf12 (TATA-box binding protein associated factor 12)
- Taf5l (TATA-box binding protein associated factor 5 like)
- Taf6 (TATA-box binding protein associated factor 6)
- Taf6l (TATA-box binding protein associated factor 6 like)
- Taf9 (TATA-box binding protein associated factor 9)
- Thbd (thrombomodulin)
- Trrap (transformation/transcription domain-associated protein)
- Ubqln4 (ubiquilin 4)
- Ubr1 (ubiquitin protein ligase E3 component n-recognin 1)
- Uchl5 (ubiquitin carboxyl-terminal esterase L5)
- Uqcrc1 (ubiquinol-cytochrome c reductase core protein 1)
- Usp22
- Usp25
- Vcp (valosin containing protein)
- Zfand2a (zinc finger, AN1-type domain 2A)
- Zfand2b (zinc finger, AN1 type domain 2B)

GO term: peptidase complex
A protein complex which is capable of peptidase activity.
Identifier: GO:1905368
Synonyms: protease complex
Parent terms: is a catalytic complex
Child terms with annotated genes: SAGA complex (25); m-AAA complex (3); serine-type peptidase complex (28); endopeptidase complex (112)
